microRNA set: LRRFIP1
Species: Homo sapiens
Database: miEAA, miRTarBase mature

microRNAs (25):
- hsa-miR-1266-3p
- hsa-miR-130b-5p
- hsa-miR-149-5p
- hsa-miR-186-5p
- hsa-miR-192-5p
- hsa-miR-21-5p
- hsa-miR-215-5p
- hsa-miR-218-5p
- hsa-miR-3074-5p
- hsa-miR-30a-5p
- hsa-miR-3124-3p
- hsa-miR-34a-5p
- hsa-miR-3667-3p
- hsa-miR-4267
- hsa-miR-516a-3p
- hsa-miR-516b-3p
- hsa-miR-6734-3p
- hsa-miR-6780a-3p
- hsa-miR-6868-3p
- hsa-miR-6881-3p
- hsa-miR-7111-3p
- hsa-miR-7152-5p
- hsa-miR-7162-5p
- hsa-miR-877-3p
- hsa-miR-877-5p
